Gene set: carcinoma; carcinoma, papillary; necrosis; neoplasm recurrence, local; thyroid neoplasm; thyroid neoplasms
Species: Homo sapiens
Database: Harmonizome dataset GAD Gene-Disease Associations
Description: disease cluster belonging to disease group cancer (Genetic Association Database)
Set type: disease
Association: gene-disease associations curated from genetic association studies
Measurement: genetic association by data aggregation from genome-wide association and other genetic association studies

Genes (7):
BRAF HRAS PIK3CA KRAS NRAS RET AKT1
